NCOA3 (nuclear receptor coactivator 3)
Homo sapiens, DoRothEA

Confidence scale: A (highest, curated) to E (lowest, predicted from motifs or co-expression)

Confidence C, positive mode of regulation (23):
- ARFGEF2 (ARF guanine nucleotide exchange factor 2)
- HELZ (helicase with zinc finger)
- BPTF (bromodomain PHD finger transcription factor)
- ZMYND8 (zinc finger MYND-type containing 8)
- USP6NL (USP6 N-terminal like)
- PIP4K2A (phosphatidylinositol-5-phosphate 4-kinase type 2 alpha)
- VPS13B (vacuolar protein sorting 13 homolog B)
- SLC44A1 (solute carrier family 44 member 1)
- SYNE2 (spectrin repeat containing nuclear envelope protein 2)
- CDYL2 (chromodomain Y like 2)
- NEDD4 (NEDD4 E3 ubiquitin protein ligase)
- LPP (LIM domain containing preferred translocation partner in lipoma)
- ARHGAP10 (Rho GTPase activating protein 10)
- TLK2 (tousled like kinase 2)
- ATOSA (atos homolog A)
- BCL2 (BCL2 apoptosis regulator)
- MED13 (mediator complex subunit 13)
- OXR1 (oxidation resistance 1)
- UBR5 (ubiquitin protein ligase E3 component n-recognin 5)
- MED13L (mediator complex subunit 13L)
- HIPK1 (homeodomain interacting protein kinase 1)
- ANKRD28 (ankyrin repeat domain 28)
- ASAP1 (ArfGAP with SH3 domain, ankyrin repeat and PH domain 1)
